dorsal longitudinal fasciculus
Danio rerio, ZFIN single-gene phenotypes, by affected structure or process

Identifier: ZFA:0005266
Parent terms: is a brainstem and spinal white matter
Aspect: zebrafish anatomy

Genes whose perturbation gives this phenotype (3):
- hmgcs1 (3-hydroxy-3-methylglutaryl-CoA synthase 1 (soluble)): (axon ensheathment in central nervous system decreased process quality) hmgcs1<vu57/vu57>; vu16Tg ZDB-PUB-140513-462
- prdm1a (PR domain containing 1a, with ZNF domain): (hypoplastic) prdm1a<m805/m805> ZDB-PUB-990824-13
- neo1a (neogenin 1a): (decreased thickness) WT + MO2-neo1a ZDB-PUB-040415-3
